Organism: Homo sapiens
Source: miEAA, MNDR precursor

microRNAs (272):
hsa-mir-718, hsa-mir-181a-2, hsa-mir-622, hsa-mir-1915, hsa-mir-34a, hsa-mir-1179, hsa-mir-365b, hsa-mir-1258, hsa-mir-3186, hsa-mir-196a-1, hsa-mir-181b-1, hsa-mir-194-1, hsa-mir-320e, hsa-mir-367, hsa-mir-1290, hsa-mir-487a, hsa-mir-1301, hsa-mir-378e, hsa-mir-196a-2, hsa-mir-497, hsa-mir-1286, hsa-mir-188, hsa-mir-195, hsa-mir-107, hsa-mir-31,
hsa-mir-300, hsa-mir-509-1, hsa-mir-634, hsa-mir-24-2, hsa-mir-335, hsa-mir-661, hsa-mir-663b, hsa-mir-520b, hsa-mir-378g, hsa-mir-302e, hsa-mir-873, hsa-mir-301b, hsa-mir-615, hsa-mir-196b, hsa-mir-182, hsa-mir-1207, hsa-mir-24-1, hsa-mir-106a, hsa-mir-29a, hsa-mir-3175, hsa-mir-675, hsa-mir-584, hsa-mir-146b, hsa-mir-218-1, hsa-mir-1266,
hsa-mir-500a, hsa-mir-103a-1, hsa-mir-489, hsa-mir-449c, hsa-mir-181b-2, hsa-mir-500b, hsa-mir-222, hsa-mir-499b, hsa-mir-1249, hsa-mir-2110, hsa-mir-1305, hsa-mir-208a, hsa-mir-328, hsa-mir-1273c, hsa-mir-106b, hsa-mir-298, hsa-mir-422a, hsa-mir-145, hsa-mir-421, hsa-mir-938, hsa-mir-204, hsa-mir-1972-1, hsa-mir-198, hsa-mir-653, hsa-mir-603,
hsa-mir-23b, hsa-mir-630, hsa-mir-141, hsa-mir-15b, hsa-mir-10b, hsa-mir-331, hsa-mir-128-1, hsa-mir-548c, hsa-mir-656, hsa-mir-1471, hsa-mir-598, hsa-mir-18b, hsa-mir-499a, hsa-mir-378c, hsa-mir-214, hsa-mir-16-1, hsa-mir-450b, hsa-mir-410, hsa-mir-9-2, hsa-mir-373, hsa-mir-1181, hsa-mir-224, hsa-mir-323a, hsa-mir-3940, hsa-mir-548b,
hsa-mir-193b, hsa-mir-21, hsa-mir-1299, hsa-mir-30a, hsa-mir-183, hsa-mir-15a, hsa-mir-124-3, hsa-mir-874, hsa-mir-625, hsa-mir-96, hsa-mir-1294, hsa-mir-1303, hsa-mir-215, hsa-mir-378i, hsa-mir-942, hsa-mir-29c, hsa-mir-190b, hsa-mir-133a-2, hsa-mir-200c, hsa-mir-137, hsa-mir-378a, hsa-mir-202, hsa-mir-155, hsa-mir-135a-1, hsa-mir-149,
hsa-mir-4306, hsa-mir-1245a, hsa-mir-302f, hsa-mir-128-2, hsa-mir-323b, hsa-mir-522, hsa-mir-126, hsa-mir-184, hsa-mir-101-1, hsa-mir-138-2, hsa-mir-1231, hsa-mir-29b-1, hsa-mir-208b, hsa-mir-130b, hsa-mir-1323, hsa-mir-936, hsa-mir-1247, hsa-mir-133b, hsa-mir-122, hsa-mir-556, hsa-mir-1271, hsa-mir-597, hsa-mir-375, hsa-mir-27a, hsa-mir-30e,
hsa-mir-320a, hsa-mir-217, hsa-mir-451b, hsa-mir-378b, hsa-mir-135a-2, hsa-mir-539, hsa-mir-20b, hsa-mir-708, hsa-mir-1202, hsa-mir-939, hsa-mir-143, hsa-mir-605, hsa-mir-7-3, hsa-mir-92b, hsa-mir-429, hsa-mir-219a-1, hsa-mir-576, hsa-mir-452, hsa-mir-129-1, hsa-mir-19a, hsa-mir-599, hsa-mir-16-2, hsa-mir-561, hsa-mir-616, hsa-mir-130a,
hsa-mir-18a, hsa-mir-33a, hsa-mir-7-2, hsa-mir-138-1, hsa-let-7c, hsa-mir-1245b, hsa-mir-552, hsa-mir-513c, hsa-mir-26b, hsa-mir-370, hsa-mir-7-1, hsa-mir-124-2, hsa-mir-148a, hsa-mir-379, hsa-mir-944, hsa-mir-216b, hsa-mir-651, hsa-mir-543, hsa-mir-151b, hsa-mir-1908, hsa-mir-9-1, hsa-mir-98, hsa-mir-378h, hsa-mir-301a, hsa-mir-542,
hsa-mir-551b, hsa-mir-302a, hsa-mir-139, hsa-mir-326, hsa-mir-451a, hsa-mir-922, hsa-mir-151a, hsa-mir-371a, hsa-mir-580, hsa-mir-1180, hsa-mir-26a-1, hsa-mir-205, hsa-mir-1184-1, hsa-mir-2355, hsa-mir-185, hsa-mir-25, hsa-mir-210, hsa-mir-216a, hsa-mir-372, hsa-mir-2861, hsa-mir-1183, hsa-mir-218-2, hsa-mir-132, hsa-mir-3620, hsa-mir-17,
hsa-mir-640, hsa-mir-211, hsa-mir-383, hsa-mir-650, hsa-mir-203a, hsa-mir-585, hsa-mir-4257, hsa-mir-569, hsa-mir-486-1, hsa-mir-223, hsa-mir-494, hsa-mir-136, hsa-mir-221, hsa-mir-1909, hsa-mir-664a, hsa-mir-23a, hsa-mir-483, hsa-mir-133a-1, hsa-mir-200b, hsa-mir-338, hsa-mir-93, hsa-mir-181c, hsa-mir-378f, hsa-mir-374a, hsa-mir-935,
hsa-mir-190a, hsa-mir-592, hsa-mir-200a, hsa-mir-642a, hsa-mir-663a, hsa-mir-424, hsa-mir-506, hsa-mir-27b, hsa-mir-1236, hsa-mir-1256, hsa-mir-520c, hsa-mir-613, hsa-mir-744, hsa-mir-628, hsa-mir-495, hsa-mir-527, hsa-mir-20a, hsa-mir-3151, hsa-mir-146a, hsa-mir-124-1, hsa-mir-152, hsa-mir-524

microRNA set: Glioma
